AKAP8 (A-kinase anchoring protein 8)
Homo sapiens, ChEA3 tissue library, liver

Content: genes co-expressed with the factor in samples of this tissue

Co-expressed genes (300):
AKAP8L, SMPD4, ZNF335, GGA3, SAFB, WDR6, TAF1C, DCAF15, WDR27, CSNK1D, DAZAP1, ASXL1, PELP1, CCAR2, ZNF263, ACAP3, PLD2, KLHDC4, TOP3B, ATAD3B, SFSWAP, CACTIN, DHX38, SRRT, NFRKB,
CDAN1, AKAP17A, ATG4B, ZMYM3, CLASRP, ZNF276, RBM10, PTOV1, FUS, TNPO2, MUS81, EWSR1, SIN3B, LEMD2, MAPK8IP3, ZC3H18, STK11IP, TBC1D10B, WASH2P, SCMH1, MED24, PPP1R12C, METTL3, ERCC3, DHX34,
KDM5C, CXXC1, STK36, ARFGAP1, ACIN1, DMAP1, MSTO2P, ATXN2L, CNOT3, CAPN10, RANBP3, EDC4, CDK11A, FANCG, BTN2A3P, ZBTB17, CPSF1, TUBGCP6, CFAP73, SF3B2, XAB2, BRD2, EGFL8, DDX51, INTS11,
SAFB2, SUPT5H, MAU2, MYBBP1A, CSNK1G2, ZNF384, INPP5E, HMGXB3, TRAPPC12, AC093838.4, ABCC10, ANKRD23, NPIPA1, BICRA, U2AF2, SUGP1, ILF3, PRDM10, GTF3C1, PLA2G4B, PRKRIP1, POLG, MTA2, CDK5RAP1, SKIC2,
REXO1, PI4KAP2, NLGN3, ACTR5, THOC6, WIZ, ANKZF1, RHOT2, ZBTB40, NOL6, TRMT1, CCDC9, MED12, RTEL1, TRPC4AP, FAM193B, SF1, GIGYF1, PLCG1, DDX11, POFUT2, AP5Z1, AXIN1, MINK1, AC138969.4,
MUTYH, ANKS3, PHRF1, SEMA4C, SPOUT1, SETD1A, QRICH1, ZNF212, TSC1, ZDHHC7, RNF215, BRD1, ZNF202, TMEM94, QARS, CHTF18, NDOR1, GAK, PTBP1, KLHL17, PTPN23, CLK2, ZXDC, TTLL4, RECQL5,
GCN1, UBQLN4, LTB4R, POLR3E, RP11-746P2.3, FBRS, AC068134.10, PIGG, GBF1, SUGP2, PABPC1L, BCORL1, KRI1, SPG7, ZNF783, CNTROB, ZMYND19, SAP130, IRF3, ATP13A1, WASH6P, MBD1, GRIPAP1, FOXK2, HNRNPL,
VPS16, RBM39, DENND4B, DPH7, NOP2, TJAP1, PABPN1, USP11, MAST2, AP1G2, CRAMP1, RP11-428P16.2, SNAPC4, SBF1, PAQR6, DHX16, UBA1, SGSM3, TRIM28, NCOA5, PPP6R1, ELL, KLC1, ZNF646, MORC2,
NAGPA, MOGS, GSE1, PBX2, HDAC10, CC2D1A, CCDC93, E4F1, MSTO1, PRKCSH, KCND1, IGF2BP2, MYH3, TAOK2, RFX1, DVL3, AC112497.1, GMEB2, LRCH4, MEN1, SLC12A4, IFT172, LZTR1, ZNF692, INPPL1,
SRRM2, HOOK2, SEC24C, JADE2, TRIM11, ZNF653, LY6G5B, KMT5C, CEACAM19, DOT1L, IWS1, MAP2K2, ZBTB12, RRP12, UCKL1, CTB-50L17.10, TEPSIN, MED15, SNRNP70, GOLGA2, ZNF222, SLC7A6OS, ZNF764, OTUD5, TYK2,
PDCD11, SLC29A2, ZNF133, NISCH, CHKB-CPT1B, SLC26A11, CC2D1B, GGA1, IPPK, MEX3A, DDX54, AP3D1, PRPF4, TARBP1, CUL7, BRF1, CNKSR1, FBXL6, ZNF142, PPIL2, RPAP1, STX16-NPEPL1, DIP2A, MKS1, RRBP1,
GTF3C5, PPP2R3B, ANO8, EME2, MYO9B, SMARCA4, SRSF4, ZSWIM4, PIAS4, ZNF777, SF3B1, DGKQ, CABLES2, CD2BP2, RNF40, CLEC18A, RNF31, STK25, FXR2, ATXN7L3, PKN1, MIER2, PLXNA3, KHDC4, PRKD2
